Organism: Homo sapiens
Source: Harmonizome dataset GO Biological Process Annotations
Set type: biological process
Association: gene-biological process associations from curated gene annotations
Measurement: association by literature curation

Genes (7):
- TRDMT1 (tRNA aspartic acid methyltransferase 1)
- DNMT3B (DNA methyltransferase 3 beta)
- DNMT3L (DNA methyltransferase 3 like)
- UHRF1 (ubiquitin like with PHD and ring finger domains 1)
- DNMT3A (DNA methyltransferase 3 alpha)
- DNMT1 (DNA methyltransferase 1)
- SMARCA4 (SWI/SNF related BAF chromatin remodeling complex subunit ATPase 4)

Set: dna methylation on cytosine
The covalent transfer of a methyl group to C-5 or N-4 of cytosine in a DNA molecule. (Gene Ontology, GO_0032776)
Link: http://amigo.geneontology.org/amigo/term/GO:0032776
